M1 macrophage, Prostate, Prostate Cancer
Homo sapiens, CellMarker 2.0

Cell Ontology: CL:0000863
Papers: Subversion of infiltrating prostate macrophages to a mixed immunosuppressive tumor-associated macrophage phenotype. Clinical and translational medicine 2022 (PMID 35075795)
Tissue: Prostate
Condition: Prostate Cancer

Marker genes (1):
- CCR7 (C-C motif chemokine receptor 7): review (PMID 35075795)
